Organism: Homo sapiens
Source: Enrichr library Rare Diseases AutoRIF Gene Lists
Set type: genes associated with a disease
Resource: https://amp.pharm.mssm.edu/geneshot/

Genes (101):
CAST, IGF2, KLHL27, HADH, MAPK8, TNF, MTOR, INS, SH2B1, HK1, GEM, MARS1, GCK, KRAS, IGF1R, POLE, NFE2L2, PTEN, RHOA, CACNA1D, AKT1, MAL, PLA2G7, SST, PMM2,
GIP, PALM, CDKN1C, PKD1, RETN, CSK, CD68, RHO, TYR, SRC, PTPRA, HP, HMOX1, CCL2, GK, PDX1, CCN2, DPP4, CRP, ABCG1, BAD, FAS, SIRT1, ABCC8, HEBP1,
GLUD1, NKX2-2, C3, REN, TTPA, KCNJ11, SRI, HBA1, SLC6A8, CAD, NKX6-1, PGM1, MEN1, SAR1A, KCNJ1, GHR, IRS1, CALCA, BOLL, OTC, PTGS2, SLC16A1, CASP3, TG, GAMT,
HNF1A, ANG, LGALS3, GRB2, JAK2, PTK2B, PI3, PYY, GALE, REG3A, INPPL1, NOS3, FOXA2, MKI67, TGFB1, HNF4A, STK25, UCP2, PCNA, BAX, PDPK1, IGFBP1, HRAS, PDK1, RETNLB,
PTK2

Gene list: Hyperinsulinism focal
